Cell type: Epithelial cells, Intestine
Species: Mus musculus
Database: singleCellBase
Papers: Single-cell transcriptomes of the regenerating intestine reveal a revival stem cell | Macrophage-tumor cell interaction promotes ATRT progression and chemoresistance
Tissue: Intestine

Markers, PMID 31019301 (5):
- Cdh1 (cadherin 1)
- Cldn7 (claudin 7)
- Epcam (epithelial cell adhesion molecule)
- Krt20 (keratin 20)
- Vil1 (villin 1)

Markers, PMID 31848709 (3):
Spint2, Cldn4, Epcam
